Organism: Danio rerio
Source: Gene Ontology annotations
Aspect: biological process
Evidence codes: IBA biological aspect of ancestor; IEA electronic annotation; IMP mutant phenotype

Genes annotated directly (4):
- adgrl3.1 (adhesion G protein-coupled receptor L3.1): acts upstream of or within, IMP PMID:39542203
- cln8 (CLN8 transmembrane ER and ERGIC protein): acts upstream of or within, IMP PMID:39791756
- grm1b (glutamate metabotropic receptor 1b): involved in, IEA
- th2 (tyrosine hydroxylase 2): involved in, IBA

Further genes annotated to more specific terms (18):
cacna2d3 cpeb3 fcsk kat2a kif2a nf1b npas4a nrxn1a nrxn1b nrxn3a nrxn3b pappaa pcxa prkchb rgs14a shank2b shank3b zdhhc17

GO term: cognition
The operation of the mind by which an organism becomes aware of objects of thought or perception; it includes the mental activities associated with thinking, learning, and memory.
Identifier: GO:0050890
Parent terms: is a nervous system process
Child terms with annotated genes: learning or memory (19)
